hsa-miR-3917
Homo sapiens, DIANA-TarBase v9

Targets supported by Chimeric fragments (1):
- RIOK2 (RIO kinase 2)
